Organism: Xenopus tropicalis
Source: Alliance of Genome Resources disease annotations
Evidence codes: IEA electronic annotation

Associated genes (6):
- adamts13 (ADAM metallopeptidase with thrombospondin type 1 motif 13): marker via orthology, IEA based on ADAMTS13 (Hsa) | implicated via orthology, IEA based on ADAMTS13 (Hsa), Adamts13 (Rno)
- cd36 (CD36 molecule (CD36 blood group)): marker via orthology, IEA based on CD36 (Hsa)
- cd36l (CD36 molecule (thrombospondin receptor)-like): marker via orthology, IEA based on CD36 (Hsa)
- mhc2-dab (major histocompatibility complex, class II, DA beta): implicated via orthology, IEA based on HLA-DQB1 (Hsa)
- proc (protein C, inactivator of coagulation factors Va and VIIIa): marker via orthology, IEA based on PROC (Hsa)
- vwf (von Willebrand factor): implicated via orthology, IEA based on VWF (Hsa)

Disease: thrombotic thrombocytopenic purpura
An acquired, congenital, or familial disorder caused by PLATELET AGGREGATION with THROMBOSIS in terminal arterioles and capillaries. Clinical features include THROMBOCYTOPENIA; HEMOLYTIC ANEMIA; AZOTEMIA; FEVER; and thrombotic microangiopathy. The classical form also includes neurological symptoms and end-organ damage, such as RENAL FAILURE.
Identifier: DOID:10772
Synonyms: congenital microangiopathic hemolytic anemia; congenital thrombotic thrombocytopenic purpura; deficiency of Upshaw factor; familial thrombotic microangiopathy; Familial Thrombotic Thrombocytopenia Purpura; Familial Thrombotic Thrombocytopenic Purpura
Parent terms: is a thrombophilia; is a Thrombocytopenic Purpura
